Proguanil
Homo sapiens, Harmonizome dataset HMDB Metabolites of Enzymes

Link: http://www.hmdb.ca/metabolites/HMDB15263
Set type: metabolite
Association: protein-metabolite associations by manual literature curation
Measurement: association by literature curation

Genes (7):
DHFR CYP3A4 CYP2C19 CYP2C9 CYP2E1 CYP1A2 CYP2D6
